# Infection by Cryptococcus neoformans

Organism: Homo sapiens
Source: Enrichr library DisGeNET
Set type: genes associated with a disease
Resource: https://www.disgenet.org

Genes (41):
- FCGR3B (Fc gamma receptor IIIb)
- SLC39A2 (solute carrier family 39 member 2)
- FCGR3A (Fc gamma receptor IIIa)
- ATP6V0A4 (ATPase H+ transporting V0 subunit a4)
- XPNPEP1 (X-prolyl aminopeptidase 1)
- ARTN (artemin)
- FKBP1AP2 (FKBP prolyl isomerase 1A pseudogene 2)
- EPB41L3 (erythrocyte membrane protein band 4.1 like 3)
- CYP51A1 (cytochrome P450 family 51 subfamily A member 1)
- FKBP1AP3 (FKBP prolyl isomerase 1A pseudogene 3)
- LYPLA1 (lysophospholipase 1)
- PRKAB1 (protein kinase AMP-activated non-catalytic subunit beta 1)
- CHIA (chitinase acidic)
- CLEC6A (C-type lectin domain containing 6A)
- SLC30A10 (solute carrier family 30 member 10)
- HK2 (hexokinase 2)
- CHIT1 (chitinase 1)
- PRKAA2 (protein kinase AMP-activated catalytic subunit alpha 2)
- MBL3P (mannose-binding lectin family member 3, pseudogene)
- SLC39A1 (solute carrier family 39 member 1)
- IL18 (interleukin 18)
- ITGB2 (integrin subunit beta 2)
- ATP12A (ATPase H+/K+ transporting non-gastric alpha2 subunit)
- FKBP1AP1 (FKBP prolyl isomerase 1A pseudogene 1)
- SOAT1 (sterol O-acyltransferase 1)
- SRXN1 (sulfiredoxin 1)
- FAS (Fas cell surface death receptor)
- AGRP (agouti related neuropeptide)
- FCGR2A (Fc gamma receptor IIa)
- FKBP1AP4 (FKBP prolyl isomerase 1A pseudogene 4)
- MMP9 (matrix metallopeptidase 9)
- HSPA4 (heat shock protein family A (Hsp70) member 4)
- PCK1 (phosphoenolpyruvate carboxykinase 1)
- TAP1 (transporter 1, ATP binding cassette subfamily B member)
- SLC6A1 (solute carrier family 6 member 1)
- TCIRG1 (T cell immune regulator 1, ATPase H+ transporting V0 subunit a3)
- ATG9A (autophagy related 9A)
- SLC30A1 (solute carrier family 30 member 1)
- MBL2 (mannose binding lectin 2)
- SEMA6A (semaphorin 6A)
- ATP6V0A2 (ATPase H+ transporting V0 subunit a2)
